GO term: regulation of establishment of protein localization to chromosome
Species: Canis lupus familiaris
Database: Gene Ontology annotations
Description: Any process that modulates the frequency, rate or extent of the directed movement of a protein to a specific location on a chromosome.
Identifier: GO:0070202
Synonyms: regulation of establishment of protein localisation to chromosome
Parent terms: is a regulation of establishment of protein localization
Regulates: regulates establishment of protein localization to chromosome
Child terms with annotated genes: regulation of establishment of protein localization to telomere (3)
Aspect: biological process
Evidence codes: IEA electronic annotation

Genes annotated directly (1):
- SPIDR (scaffold protein involved in DNA repair): involved in, IEA

Further genes annotated to more specific terms (3):
ACD, TERF1, WRAP53
